# congenital hypotrichosis with juvenile macular dystrophy

Organism: Mus musculus
Source: Alliance of Genome Resources disease annotations
Evidence codes: IEA electronic annotation

A hypotrichosis that has material basis in a autosomal recessive mutation of the CDH3 gene on chromosome 16q22.1.

Associated genes (1):
- Cdh3 (cadherin 3): implicated via orthology, IEA based on CDH3 (Hsa)

Identifier: DOID:0110711
Synonyms: HJMD; hypotrichosis with cone-rod dystrophy; hypotrichosis with juvenile macular dystrophy; juvenile macular degeneration and hypotrichosis; juvenile macular dystrophy and congenital hypotrichosis
Parent terms: is a autosomal recessive disease; is a physical disorder; is a macular degeneration; is a hypotrichosis
